# meox2

Organism: Homo sapiens
Source: Harmonizome dataset GeneRIF Biological Term Annotations
Set type: biological term
Association: gene-biological term associations from literature-supported statements describing functions of genes
Measurement: association by literature curation

mesenchyme homeobox 2. This gene encodes a member of a subfamily of non-clustered, diverged, antennapedia-like homeobox-containing genes. The encoded protein may play a role in the regulation of vertebrate limb myogenesis. Mutations in the related mouse protein may be associated with craniofacial and/or skeletal abnormalities, in addition to neurovascular dysfunction observed in Alzheimer's disease. [provided by RefSeq, Jul 2008] (NCBI Entrez Gene Database, 4223)

Genes (8):
- SKI (SKI proto-oncogene)
- CDKN2A (cyclin dependent kinase inhibitor 2A)
- MEOX2 (mesenchyme homeobox 2)
- RNF10 (ring finger protein 10)
- IKBKB (inhibitor of nuclear factor kappa B kinase subunit beta)
- RELA (RELA proto-oncogene, NF-kB subunit)
- TGFB1 (transforming growth factor beta 1)
- CDKN1A (cyclin dependent kinase inhibitor 1A)
